Organism: Xenopus tropicalis
Source: Alliance of Genome Resources disease annotations
Evidence codes: IEA electronic annotation

Associated genes (3):
- dennd1b (DENN/MADD domain containing 1B): implicated via orthology, IEA based on DENND1B (Hsa)
- pcdh1 (protocadherin 1): implicated via orthology, IEA based on PCDH1 (Hsa)
- pkdcc.2 (protein kinase domain containing, cytoplasmic): implicated via orthology, IEA based on PKDCC (Hsa)

Further genes annotated to more specific terms (55):
- mr1l (major histocompatibility complex, class I-related like)
- tbxa2r (thromboxane A2 receptor)
- alox5 (arachidonate 5-lipoxygenase)
- mhc1-uba13.2 (major histocompatibility complex, class 1, UB alpha chain, subfamily 13, member 2)
- mhc1-uba1.2 (major histocompatibility complex, class 1, UB alpha chain, subfamily 1, member 2)
- mhc1-uba14 (major histocompatibility complex, class 1, UB alpha chain, subfamily 14)
- ccr2 (chemokine (C-C motif) receptor 2)
- ptgfr (prostaglandin F receptor (FP))
- ltc4s.2 (leukotriene C4 synthase, gene 2)
- mhc1-uba2 (major histocompatibility complex, class 1, UB alpha chain, subfamily 2, member 1)
- ptger4 (prostaglandin E receptor 4)
- mhc1-uba15 (major histocompatibility complex, class 1, UB alpha chain, subfamily 15)
- LOC116406716 (transporter 2, ATP binding cassette subfamily B member)
- ptgir (prostaglandin I2 receptor)
- tap2 (transporter 2, ATP-binding cassette, sub-family B (MDR/TAP))
- mhc1-uba13 (major histocompatibility complex, class 1, UB alpha chain, subfamily 13, member 1)
- LOC100490728 (major histocompatibility complex class I-related gene protein-like)
- ccl5 (chemokine (C-C motif) ligand 5)
- mhc1-uba4 (major histocompatibility complex, class 1, UB alpha chain, subfamily 4)
- mhc2-daa (major histocompatibility complex, class II, DA alpha)
- ptger2 (prostaglandin E receptor 2)
- ctnna3 (catenin alpha 3)
- ptgdr (prostaglandin D2 receptor (DP))
- mhc1-uba7.4 (major histocompatibility complex, class 1, UB alpha chain, subfamily 7, member 4)
- hspa1l (heat shock protein family A (Hsp70) member 1 like)
- hspa1b (heat shock protein family A (Hsp70) member 1B)
- fancc (FA complementation group C)
- mhc1-uba5 (major histocompatibility complex, class 1, UB alpha chain, subfamily 5)
- tbx21 (T-box 21)
- gc (group-specific component (vitamin D binding protein))
- tacr1 (tachykinin receptor 1)
- mhc1-uba16 (major histocompatibility complex, class 1, UB alpha chain, subfamily 16, member 1)
- mhc1-uba7.2 (major histocompatibility complex, class 1, UB alpha chain, subfamily 7, member 2)
- mhc2-dab (major histocompatibility complex, class II, DA beta)
- mhc1-uba16.3 (major histocompatibility complex, class 1, UB alpha chain, subfamily 16, member 3)
- ptger3 (prostaglandin E receptor 3)
- mhc1-uda (major histocompatibility complex, class 1, UD alpha chain)
- mhc1-uba7.5 (major histocompatibility complex, class 1, UB alpha chain, subfamily 7, member 5)
- mhc1-uba16.4 (major histocompatibility complex, class 1, UB alpha chain, subfamily 16, member 4)
- mhc1-uba13.4 (major histocompatibility complex, class 1, UB alpha chain, subfamily 13, member 4)
- ptgs2 (prostaglandin-endoperoxide synthase 2)
- LOC100494615 (ovomucoid)
- mhc1-uba7.3 (major histocompatibility complex, class 1, UB alpha chain, subfamily 7, member 3)
- mhc1-uba16.2 (major histocompatibility complex, class 1, UB alpha chain, subfamily 16 member 2)
- mhc1-uba13.3 (major histocompatibility complex, class 1, UB alpha chain, subfamily 13, member 3)
- mhc1-uca (major histocompatibility complex, class 1, UC alpha chain)
- LOC101734387 (major histocompatibility complex class I-related gene protein-like)
- mhc1-uba13.5 (major histocompatibility complex, class 1, UB alpha chain, subfamily 13, member 5)
- cysltr1 (cysteinyl leukotriene receptor 1)
- cacng6 (calcium channel, voltage-dependent, gamma subunit 6)
- mhc1-uba7.6 (major histocompatibility complex, class 1, UB alpha chain, subfamily 7, member 6)
- mhc1-uaa (major histocompatibility complex, class I, UA alpha chain)
- ltc4s (leukotriene C4 synthase, gene 1)
- nos2 (nitric oxide synthase 2)
- hsp70 (heat shock 70kDa protein)

Disease: intrinsic asthma
A chronic asthma that is triggered by factors not attributable to allergies.
Identifier: DOID:9360
Synonyms: non-atopic asthma
Parent terms: is a chronic asthma
Child terms with annotated genes: environmentally induced asthma (30); exercise-induced bronchoconstriction (5); aspirin-induced respiratory disease (25)
